Transcription factor: ATF2 (activating transcription factor 2)
Species: Homo sapiens
Database: ChEA3 tissue library, cervix
Content: genes co-expressed with the factor in samples of this tissue

Co-expressed genes (300):
NEMF, CCDC82, DNAJB14, ZFYVE16, KLHL28, DNAJB9, BAZ2B, XRN1, CWF19L2, TBC1D15, CYRIA, MORC3, ATP6V1C1, TBC1D12, PPIL4, ZNG1E, ARAP2, USP15, UBE2W, POLK, TRIM13, CYLD, ZNF624, CEP83, CHST7,
CMTM7, GPBP1, SLAMF1, TAX1BP1, DPH3, IL2RA, HPS5, KMT2E, SP4, ZNG1B, FNIP1, SHOC2, TANK, STX7, CCL20, KDM7A, CXCL13, TBK1, RP2, ADAMDEC1, STXBP3, FGFR1OP2, CCNH, CREBRF, ESCO1,
DCP2, WASHC4, ITSN2, KRABD5, VPS8, CXorf65, ARFGAP3, USP16, EREG, SAT1, IL10, ERBIN, ATP6V1C2, RP11-705C15.2, HSD11B1, TMEM167A, TIAM2, ARID4B, C9orf72, CLK4, ATAD2B, EOGT, CASP5, NFE2L2, ARMC8,
CRBN, CENPC, CEP135, TNFAIP6, WBP4, GLS, WTAP, CNOT2, SLC30A4, FAM133B, SLC9A4, AZI2, ARL14EP, ZBTB10, QTMAN, CEP85L, TET2, PIGF, RUFY3, CCR7, TMEM50B, ZNF33A, ZNF136, TUT7, HPGD,
ZNF267, ZNF24, STK38L, SPATA6, CCL3, SDCBP, PPIG, TDRD6, GLIPR1, ZNF277, STK17B, GBP2, SFT2D1, CLIC2, RSBN1L, ANKRD28, CD48, YPEL5, HECA, CCDC91, TLE4, GPR132, SAMSN1, P2RX4, GK,
TVP23B, CWC22, R3HCC1L, ARL5B, MMP12, MYLIP, VMO1, CMTM6, PNPLA8, PDS5B, PARP11, LPAR6, SLC1A2, TNFAIP8, STAT4, ANKRD22, SNAP23, CLEC4D, ODR4, TLR4, FNIP2, FBXL5, CHD1, PIK3C3, IGDCC3,
MYO9A, PPP1R12A, DMXL2, PIK3AP1, SENP7, ZNF350, ZFP3, SATB1, NAMPT, BIRC3, RGS1, N4BP2, PCMTD1, TMEM71, HACD4, MAP3K2, GDPD2, IFT25, FBXW7, ARID5B, MS4A7, MS4A14, CPQ, CCL4, MOSPD2,
CNOT4, CXCL9, GHR, THAP1, CGRRF1, SGK3, ADGRE3, LYST, BLTP3B, RP11-477G18.1, CCDC90B, GNG2, CD200, BNIP3L, TRIP11, PPWD1, ZNF708, NHSL2, MMP7, MAP3K13, RIPK2, CHI3L2, S100B, CCDC152, PEX2,
SERPINB9, AP1S2, ATG4C, CLEC2D, MARCHF7, AHI1, GPR84, PDE4DIP, CASP1, IAH1, SLC7A9, RPL21P126, DCUN1D1, SPAG9, AK9, GPR18, RSF1, SETD4, BACH1, GPCPD1, FERRY3, CD53, ZNF682, RNF13, CCDC158,
SRGN, ACSL1, PECAM1, SCP2, SPRED1, LAMTOR3, HNMT, GNG10, VPS29, LONRF1, TBC1D23, AP1AR, EVI2A, CDK17, EIF1B, ZMYM5, HBP1, GTF2H5, RP11-139K1.2, VPS41, N4BP2L1, ZUP1, NFKBIZ, CLEC4E, FGD4,
SIGLEC8, TMEM119, DCPH1, RP11-470B22.1, FCHO2, CLK1, IRAK4, ARLN, MAP3K4, SCAPER, GTF2H1, JAKMIP2, ELMOD1, ATP8B4, OAT, STX12, TXNDC9, RP11-525E9.1, APOC2, KCNMB3, PPP4R1L, HIKESHI, ADAM28, SMC5, MRPL33,
DAPP1, MRPS36P1, CHIC2, ZNF662, FCGR2B, SRP19, GPR183, PIBF1, GPR141, LILRA3, OTUD1, WASHC3, PAEP, TASL, IRAG2, JMJD1C, SPTY2D1, ATP2B1, IDO1, G0S2, RABGAP1L, TRIM22, MCOLN2, RP11-213G2.3, FSD1L
